Disease: Fused Teeth
Species: Homo sapiens
Database: Rat Genome Database disease ontology annotations
Description: Two teeth united during development by the union of their tooth germs; the teeth may be joined by the enamel of their crowns, by their root dentin, or by both.
Identifier: DOID:9004692
Synonyms: Double Tooth; Fused Mandibular Incisor; Fused Mandibular Incisors
Parent terms: is a Tooth Abnormalities
Evidence codes: IAGP association of genotype and phenotype

Genes annotated directly (3):
- BAP1 (BRCA1 associated deubiquitinase 1): IAGP from ClinVar PMID:25741868
- CTNNA1 (catenin alpha 1): IAGP from ClinVar PMID:25741868
- NOTCH3 (notch receptor 3): IAGP from ClinVar PMID:25394726
